Organism: Homo sapiens
Source: Enrichr library Rummagene signatures
Set type: gene sets mined from supplementary tables of open-access papers
Resource: https://rummagene.com/

Labelled down (18):
CEMIP CLDN1 CLDN3 FAP FNDC1 HOXB9 HOXC9 INHBA KLK6 KLK8 KRT17 MUC17 OLFM4 SFRP4 SPP1 STRA6 THBS2 THBS4

Set: PMC9871434-10120 2022 1360 MOESM3 ESM.xlsx-DEA Li 2015 PMID 25928635-DOWN In GC N 20
Study: PMC9871434, PMID:25928635
